# Camptodactyly-arthropathy-coxa-vara-pericarditis syndrome

Organism: Homo sapiens
Source: Orphanet rare diseases and associated genes

A rare, genetic, rheumatologic disease characterized by congenital or early-onset camptodactyly and symmetrical, polyarticular, non-inflammatory, large joint arthropathy with synovial hyperplasia, as well as progressive coxa vara deformity and, occasionally, non-inflammatory pericarditis.

Associated genes (1):
- PRG4 (proteoglycan 4): disease-causing germline mutation(s), PMID:10545950

Identifier: ORPHA:2848
Parent terms: is a Rare genetic systemic or rheumatologic disease; is a Rare rheumatologic disease
